CNN1 (centromere-binding protein CNN1)
Saccharomyces cerevisiae, TFLink, small- and large-scale evidence

Targets (10):
- AVT1 (Avt1p)
- CIT3 (citrate (Si)-synthase CIT3)
- ECM15 (Ecm15p)
- ERG26 (sterol-4-alpha-carboxylate 3-dehydrogenase (decarboxylating))
- LOC1 (Loc1p)
- MET14 (adenylyl-sulfate kinase)
- NUP60 (FG-nucleoporin NUP60)
- OSH7 (oxysterol-binding protein related protein OSH7)
- RRP6 (exosome nuclease subunit RRP6)
- TFC3 (transcription factor TFIIIC subunit TFC3)
